regulation of protein catabolic process (GO:0042176)
Caenorhabditis elegans, WormEnrichr library GO Biological Process 2018

Set type: genes annotated to a Gene Ontology biological process

Genes (12):
alx-1 apr-1 cima-1 hecw-1 mbk-2 oaz-1 sma-4 sma-6 sur-2 swah-1 wwp-1 Y92H12A.2
